Phenotype: abnormal uterine cervix squamous epithelium morphology
Species: Mus musculus
Database: Mouse Genome Informatics, Mammalian Phenotype annotations of single-gene genotypes
Description: any structural anomaly of the scaly epithelial layer of the cervix
Identifier: MP:0001138
Parent terms: is a abnormal uterine cervix epithelium morphology

Genes whose perturbation gives this phenotype (1):
- Brca1 (breast cancer 1, early onset): Brca1<tm4Cxd>/Brca1<tm4Cxd> PMID:16943438
